# ZNF521

Organism: Homo sapiens
Source: miEAA, NPInter mature

microRNAs (69):
hsa-miR-101-3p, hsa-miR-106a-3p, hsa-miR-125b-2-3p, hsa-miR-1263, hsa-miR-1264, hsa-miR-1284, hsa-miR-1296-5p, hsa-miR-132-3p, hsa-miR-133a-3p, hsa-miR-133b, hsa-miR-146a-3p, hsa-miR-150-3p, hsa-miR-16-2-3p, hsa-miR-183-3p, hsa-miR-187-3p, hsa-miR-1915-3p, hsa-miR-19a-3p, hsa-miR-19b-1-5p, hsa-miR-208a-3p, hsa-miR-208b-3p, hsa-miR-2115-3p, hsa-miR-212-3p, hsa-miR-224-3p, hsa-miR-296-3p, hsa-miR-300,
hsa-miR-302b-3p, hsa-miR-302c-3p, hsa-miR-302d-3p, hsa-miR-3074-3p, hsa-miR-3161, hsa-miR-3179, hsa-miR-323a-3p, hsa-miR-323b-3p, hsa-miR-338-3p, hsa-miR-33a-3p, hsa-miR-361-3p, hsa-miR-369-3p, hsa-miR-374a-3p, hsa-miR-374b-3p, hsa-miR-374c-5p, hsa-miR-376a-3p, hsa-miR-376b-3p, hsa-miR-381-3p, hsa-miR-409-3p, hsa-miR-421, hsa-miR-4293, hsa-miR-4307, hsa-miR-431-3p, hsa-miR-4328, hsa-miR-455-3p,
hsa-miR-487b-3p, hsa-miR-493-3p, hsa-miR-499a-3p, hsa-miR-511-5p, hsa-miR-550a-5p, hsa-miR-561-3p, hsa-miR-582-3p, hsa-miR-584-5p, hsa-miR-586, hsa-miR-591, hsa-miR-615-3p, hsa-miR-624-3p, hsa-miR-641, hsa-miR-655-3p, hsa-miR-802, hsa-miR-889-3p, hsa-miR-924, hsa-miR-933, hsa-miR-96-3p
